microRNA set: PIKFYVE
Species: Homo sapiens
Database: miEAA, miRTarBase mature

microRNAs (16):
- hsa-miR-100-5p
- hsa-miR-1184
- hsa-miR-1304-3p
- hsa-miR-26a-5p
- hsa-miR-324-3p
- hsa-miR-328-3p
- hsa-miR-376a-3p
- hsa-miR-4267
- hsa-miR-4418
- hsa-miR-508-3p
- hsa-miR-509-3-5p
- hsa-miR-509-5p
- hsa-miR-6890-3p
- hsa-miR-7156-3p
- hsa-miR-744-5p
- hsa-miR-7977
